Etidronic acid
Homo sapiens, DSigDB

Evidence: approved drug, PubChem bioassay activity

Targets (7):
- CYP1A2 (cytochrome P450 family 1 subfamily A member 2)
- SMPD1 (sphingomyelin phosphodiesterase 1): Potency 14.1254 uM
- CYP2C19 (cytochrome P450 family 2 subfamily C member 19)
- AHR (aryl hydrocarbon receptor): Potency 15.4178 uM
- CYP2D6 (cytochrome P450 family 2 subfamily D member 6 (gene/pseudogene))
- CYP2C9 (cytochrome P450 family 2 subfamily C member 9)
- CYP3A4 (cytochrome P450 family 3 subfamily A member 4)
